Organism: Mus musculus
Source: Alliance of Genome Resources curated wild-type expression
Aspect: anatomical structure

Genes expressed here (13):
- Adamts15 (ADAM metallopeptidase with thrombospondin type 1 motif 15): (TS19, immunohistochemistry) PMID:24220035
- H19 (H19, imprinted maternally expressed transcript): (TS20, RNA in situ) PMID:31678627
- Igfbp5 (insulin-like growth factor binding protein 5): (TS25, immunohistochemistry) PMID:26301497; (TS21, immunohistochemistry) PMID:26301497
- Myl7 (myosin, light polypeptide 7, regulatory): (TS20, RNA in situ) PMID:9892427; (TS21, immunohistochemistry) PMID:17441204; 1 more
- Nkx2-5 (NK2 homeobox 5): (TS19, immunohistochemistry) PMID:22826212
- Nppa (natriuretic peptide type A): (TS19, RNA in situ) PMID:10926765
- Pcgf1 (polycomb group ring finger 1): (TS21, RNA in situ) PMID:11287196
- Postn (periostin, osteoblast specific factor): (TS22, RNA in situ) PMID:11335131
- Slit3 (slit guidance ligand 3): (TS20, RNA in situ) PMID:20941780
- Spred2 (sprouty-related EVH1 domain containing 2): (TS19, knock-in reporter) PMID:20882678
- Srf (serum response factor): (TS19, RNA in situ) PMID:9218459
- Tbx20 (T-box 20): (TS22, RNA in situ) PMID:10940636
- Tnnt2 (troponin T2, cardiac): (TS23, RNA in situ) PMID:21267068

Structure: right atrium cardiac muscle
Identifier: EMAPA:17326
Parent terms: part of right atrium; part of atrium cardiac muscle
